# KUWANON L

Organism: Homo sapiens
Source: Probes & Drugs

Targets (4):
- ERVW-4 (endogenous retrovirus group W member 4): biochemical pActivity 6.12
- GAG-POL: biochemical pActivity 6.12
- PTPN1 (protein tyrosine phosphatase non-receptor type 1): biochemical pActivity 4.77
- REP: cellular pActivity 5.28
